HGS
Homo sapiens, miEAA, miRTarBase mature

microRNAs (32):
hsa-miR-940 hsa-miR-764 hsa-miR-877-3p hsa-miR-6808-5p hsa-miR-6754-5p hsa-miR-7845-5p hsa-miR-877-5p hsa-miR-4756-5p hsa-miR-3916 hsa-miR-142-3p hsa-miR-4739 hsa-miR-548au-3p hsa-miR-650 hsa-miR-1303 hsa-miR-1321 hsa-miR-6893-5p hsa-miR-3934-5p hsa-miR-4270 hsa-miR-423-3p hsa-miR-4441 hsa-miR-296-5p hsa-miR-1827 hsa-miR-1286 hsa-miR-6859-5p hsa-miR-6854-3p
hsa-miR-5004-5p hsa-miR-3612 hsa-miR-3125 hsa-let-7b-5p hsa-miR-4999-3p hsa-miR-936 hsa-miR-125a-3p
